Organism: Aspergillus nidulans FGSC A4
Source: Gene Ontology annotations
Aspect: molecular function
Evidence codes: IEA electronic annotation

Genes annotated directly: enables, IEA (4):
ANIA_08249, ANIA_09189, ANIA_11065, ANIA_11135

Further genes annotated to more specific terms (13):
ANIA_00072 ANIA_03112 cbf5 pgmB sec53 agm1 ANIA_04591 ANIA_06866 ANIA_00984 ANIA_03170 ANIA_06165 ANIA_10936 ANIA_03059

GO term: intramolecular transferase activity
Catalysis of the transfer of a functional group from one position to another within a single molecule.
Identifier: GO:0016866
Synonyms: mutase activity
Parent terms: is a isomerase activity
Child terms with annotated genes: chorismate mutase activity (1); UDP-galactopyranose mutase activity (1); pseudouridine synthase activity (6); intramolecular phosphotransferase activity (5); oxidosqualene cyclase activity (2)
